Organism: Homo sapiens
Source: LncTarD

Negatively regulated targets (1):
- SRSF1 (serine and arginine rich splicing factor 1): Pulmonary fibrosis, interact with protein, fibrotic(-); PMID 33981019

Regulator (lncRNA or gene): PFI
